UBE2A (ubiquitin conjugating enzyme E2 A)
Homo sapiens, ChIP-Atlas target genes

Method: ChIP-seq peaks within 1 kb of the transcription start site, averaged over public experiments; at most 1,000 genes are listed

Genes ranked by mean peak score (3):
ZCCHC14, CACTIN, SP2
